Organism: Mus musculus
Source: MSigDB 2026.2.Mm, GO biological process

Members (421):
Abhd2, Abl2, Actl6b, Actn3, Adam7, Adamts12, Adamts17, Adamts7, Adgrb3, Ago2, Akap5, Akr1b1, Aldh1a2, Anapc2, Angptl8, Ank3, Ankrd17, Ankrd27, Anks1, Ano6, Ap1g1, Ap1m1, Ap3d1, App, Arcn1,
Arhgef15, Asb7, Ascl1, Asxl2, Atp6ap1, Atp6ap2, Atp6v0a1, Atp6v0a4, Atp6v0c, Atp6v0d1, Atp6v0e2, Atp6v1a, Atp6v1b1, Atp6v1b2, Atp6v1c1, Atp6v1d, Atp6v1e1, Atp6v1f, Atp6v1g1, Atp6v1g2, Atp6v1g3, Atp6v1h, Aurka, Axl, B4galt5,
B4galt6, Baiap3, Bap1, Bcan, Bcl11a, Bcl2, Bfsp1, Bfsp2, Bhlha15, Bloc1s3, Bloc1s5, Bloc1s6, Bloodlinc, Bmp2, Bnc1, Brca2, Bsph1, Bsph2, Btk, C1qa, C1ql1, C1ql2, C2cd6, C3, Cabyr,
Cacna1a, Calca, Camk2b, Catsper1, Catsper2, Catsper3, Catsper4, Catsperb, Catsperd, Catspere1, Catspere2, Catsperg2, Catsperz, Cbfb, Ccdc154, Ccdc39, Ccl19, Ccl21a, Ccnb1, Ccr6, Cd63, Cdan1, Cdc20, Cdc25b, Cdh3,
Cdh5, Cdk5r1, Cdk5r2, Cdkn1c, Cebpa, Cend1, Cftr, Chrdl1, Clcn3, Clec7a, Clstn1, Cngb1, Cntn2, Cntnap1, Cntnap2, Cspg4, Cst5, Ctnnb1, Cx3cr1, Dab1, Dab2ip, Dag1, Dazl, Dchs1, Dchs2,
Ddit3, Defb1, Diaph3, Disc1, Dld, Dlg2, Dlg4, Dlgap4, Dmc1, Dmxl2, Ebp, Edn1, Ednra, Ednrb, Efcab9, Enpp1, Epas1, Epha8, Erbb4, Ercc2, Ereg, Esr2, Ext1, Fam20c, Fance,
Farp2, Fat4, Fbxo41, Fbxo5, Fem1b, Fermt1, Fev, Fgf22, Fgf7, Fgfr1, Fgfr3, Foxa1, Foxj1, Foxo3, Fzd5, G6pd2, G6pdx, Gal, Galnt3, Gata2, Gata3, Gba1, Gdf11, Ghrhr, Gja1,
Gldn, Gm15915, Gnaq, Gpat4, Grb14, Grem1, Grin1, Grip2, Gsdma3, Gsk3b, Hba-x, Hdac6, Heatr3, Hemgn, Hes1, Hes5, Hid1, Hif1a, Hoxa5, Hoxb13, Id2, Ier3ip1, Ift80, Igf1, Igsf21,
Igsf9, Ihh, Il15, Il21, Insl3, Iqcf1, Irx5, Kcnb1, Kcne1, Kcnip2, Kcnma1, Kcnq2, Kcnq3, Kctd9, Kdm1a, Kdr, Kif14, Klf1, Klf2, L3mbtl3, Lcn6, Lep, Lgi4, Lhx6, Lnx1,
Lrrc7, Lrrk2, Lsm14b, Ltf, Lyl1, Map1b, Map3k13, Mbtps2, Mdga1, Mdga2, Mecp2, Mir132, Mir133b, Mir212, Mmp2, Mos, Msx2, Mtor, Myo5a, Myoc, Nefl, Nemp1, Neurl1a, Neurod2, Neurog2,
Nf1, Nfasc, Nfatc4, Nfia, Nfix, Ngf, Nlgn1, Nom1, Nox1, Nppc, Npr2, Nr4a2, Nrcam, Nrg2, Nrn1, Nrxn1, Nsun2, Ntn4, Oca2, Oosp2, Opa1, P2rx5, Pabpc1l, Palm, Pax2,
Pcsk4, Pde3a, Pdgfb, Pebp1, Pfn1, Pgr, Phospho1, Picalm, Pla2g10, Pla2g3, Plcb1, Pld6, Plek2, Plp1, Plxnb1, Pmp22, Pou2f2, Pparg, Ppp2r1a, Prkaca, Pten, Pth, Pth1r, Ptk2b, Rab24,
Rab32, Rab38, Rab3a, Rac1, Rac2, Rac3, Rb1, Rbpj, Rec8, Reck, Reln, Ren1, Rere, Ret, Rflna, Rflnb, Rfx3, Rhoa, Rnase9, Rnd1, Robo2, Rock1, Rock2, Ropn1, Ropn1l,
Rps6ka2, Runx1, Runx2, Runx3, Rxfp2, Rxra, Ryr1, S1pr1, Scarf1, Sclt1, Sdc2, Sema4d, Sema7a, Semg1, Septin4, Sez6, Sez6l, Sez6l2, Shank1, Shb, Sirt2, Six3, Slc17a7, Slc22a14, Slc24a4,
Slc26a3, Slc26a6, Slc9a6, Slco6c1, Slfn14, Slit2, Smim45, Snapin, Snx10, Snx19, Snx27, Sox10, Sox18, Sox8, Spg21, Spink1, Spinkl, Sptbn4, Srrm4, Stxbp1, Svs3a, Sybu, Syt4, Tal1, Tbx6,
Tcp11, Tcp11x2, Tdrd1, Tdrd5, Tdrd6, Tdrd7, Tdrkh, Tfcp2l1, Tgfb1, Tgfb2, Thbs3, Tmem249, Tmem262, Tmem79, Tmigd1, Tmprss12, Trim58, Trip13, Trpc4ap, Tssk3, Tusc2, Tut4, Tut7, Unc13a, Vegfa,
Vezt, Vps35, Vsx1, Washc1, Washc5, Wee2, Wnt1, Wnt10b, Wnt5a, Xbp1, Xylt1, Ythdf2, Ywhaz, Zar1, Zar1l, Zbtb16, Zbtb7a, Zdhhc15, Zdhhc2, Zdhhc20, Zmynd12

Gene set: GOBP_DEVELOPMENTAL_MATURATION
developmental maturation
Exact source: GO:0021700
